Organism: Homo sapiens
Source: Alliance of Genome Resources disease annotations
Evidence codes: IAGP association of genotype and phenotype; IEP expression pattern

Associated genes (2):
- IGF2 (insulin like growth factor 2): marker, IEP PMID:12927688
- ABO (ABO, alpha 1-3-N-acetylgalactosaminyltransferase and alpha 1-3-galactosyltransferase): implicated, IAGP PMID:2142987

Further genes annotated to more specific terms (6):
- HLA-DQB1 (major histocompatibility complex, class II, DQ beta 1)
- HLA-DRB1 (major histocompatibility complex, class II, DR beta 1)
- IL4 (interleukin 4)
- TIMD4 (T cell immunoglobulin and mucin domain containing 4)
- TLR2 (toll like receptor 2)
- TLR4 (toll like receptor 4)

Disease: echinococcosis
A parasitic helminthiasis infectious disease that involves parasitic infection of humans and domestic animals caused by the larval stages of tapeworms of the genus Echinococcus in the liver, lungs, spleen, brain, heart and kidneys.
Identifier: DOID:1496
Synonyms: echinococcal disease; echinococcoses; Hydatid Cyst; Hydatid Cysts; hydatid disease; Hydatidoses
Parent terms: is a parasitic helminthiasis infectious disease; is a Cestode Infections
Child terms with annotated genes: alveolar echinococcosis (4); cystic echinococcosis (5); Hepatic Echinococcosis (4)
